Organism: Homo sapiens
Source: Enrichr library Rare Diseases GeneRIF ARCHS4 Predictions
Set type: genes associated with a disease
Resource: https://www.ncbi.nlm.nih.gov/gene/about-generif

Genes (200):
SBF1, FAIM2, STX1B, GANAB, PDZD4, NOMO1, ATP6V0E2, YARS1, CLIP3, APBB1, DIRAS1, ADGRB2, SLC12A5, STXBP1, PHYHIP, PYCR1, PLPPR2, ZC3H7B, ATP2B3, SYNGR1, FBXL19, CPLX1, SLC6A17, PRKAR1B, KLC1,
KIF3C, CNTNAP1, BCL2L2, TPPP, EIF4H, ATP6V0A1, YWHAH, SNAP25, PTPA, SEC24C, SCRN1, INTS1, HYOU1, PREPL, LONP1, SEPTIN5, AP2B1, GNAO1, LGI3, SREBF2, DOCK3, KIF1A, MAPK8IP3, SIN3B, WBP2,
PIP5K1C, MTSS2, SPTAN1, GABBR1, ATXN7L3, GDI1, ATXN2L, UNC13A, CHN1, AARS1, NCS1, ADAM11, MAP3K10, EPB41L1, RAP1GAP, TUBB4A, PTPN23, NCAM2, CLSTN3, PPP2R5B, OLFM1, UBA1, PRKCZ, KHSRP, GABRA1,
KIF5A, CALM3, RNF187, RP5-1187M17.10, HCN2, SCAF1, VSNL1, GGT7, MINK1, ATN1, FBXO41, FAM131B, CAMK2A, SPTBN4, SUPT5H, PPP2R2C, ASPNAT, CHD5, NCDN, MAPK8IP1, PRRC2A, DNM1, TAOK2, MAPRE3, YWHAG,
CARM1, ADGRL1, IGSF8, HK1, ATP13A2, PLEKHB1, RUSF1, AP2M1, CADM3, PODXL2, SNAP91, SYT1, IQSEC2, BAG6, NEURL4, IDS, TNPO2, TMEM59L, NGEF, KCNC3, RPH3A, VARS1, VAMP2, PRPF19, PPFIA4,
LYNX1, ATP2B2, UBAP2L, MAP1A, RASGRF1, PACSIN1, DNAJC6, SHMT2, SLC17A7, PKD1, GIT1, ARF3, DLG4, XAB2, XPOT, HPCAL4, CIZ1, SYP, MARS1, DCTN1, ARFGAP1, SYN1, MAP4, SLC6A1, KCNA2,
SGTA, PPFIA3, SLC22A17, RAB6B, TRIB3, GNL1, TMEM63B, BSN, DLGAP1, RTN3, SYMPK, ENTPD6, NDRG4, CEND1, SLC1A2, GRIN1, NAPB, CPLX2, YJEFN3, ASNS, SYN2, AP2A1, KCNC1, CAMKK2, ENO2,
ATP1A3, PRKCSH, CAMTA2, BRSK1, USP5, SNPH, SYNGAP1, RANGAP1, SLC25A23, KCNJ9, ACAP3, SULT4A1, GPRC5B, ICAM5, ABCA2, ARHGEF25, NACC1, SV2B, SCAMP5, RAB3A, HIRA, KLC2, PI4KA, SLC25A22, RIMS3

Gene set: Infantile axonal neuropathy
